PMC4393718 F2
Homo sapiens, Enrichr library PFOCR Pathways 2023

Study: PMC4393718
Set type: genes read from a pathway figure of a published paper
Resource: https://pfocr.wikipathways.org/

Genes (10):
CRK, ILK, RRAS, STAT3, FYN, SRC, CDC42, JAK2, RHO, HRAS
